Organism: Homo sapiens
Source: miEAA, NPInter mature

microRNAs (25):
- hsa-miR-103a-2-5p
- hsa-miR-107
- hsa-miR-10a-3p
- hsa-miR-10b-3p
- hsa-miR-15a-3p
- hsa-miR-15b-3p
- hsa-miR-16-1-3p
- hsa-miR-195-3p
- hsa-miR-27a-3p
- hsa-miR-27b-3p
- hsa-miR-30a-3p
- hsa-miR-30b-3p
- hsa-miR-30c-1-3p
- hsa-miR-30d-3p
- hsa-miR-30e-3p
- hsa-miR-3184-5p
- hsa-miR-34a-3p
- hsa-miR-34c-3p
- hsa-miR-423-3p
- hsa-miR-424-3p
- hsa-miR-449a
- hsa-miR-449b-3p
- hsa-miR-497-3p
- hsa-miR-503-5p
- hsa-miR-6838-5p

microRNA set: NAV1
